Hypodontia-dysplasia of nails syndrome ORPHA:2228
Homo sapiens, Enrichr library Orphanet Augmented 2021

Set type: genes associated with a disease
Resource: http://www.orphadata.org/

Genes (101):
TEAD1, STC2, WNT3, PCGF2, FGF2, SLC26A10P, HSPA12A, GJC1, ENAH, EI24, CALU, HOXC8, TBX18, FGF18, SHOX2, MEIS3, RAI14, RDX, RAB13, GXYLT2, SPATS2, SAMD11, CDR2L, DCBLD2, KANK2,
GNG12, CTNNAL1, KIRREL1, HOXC9, B4GALNT1, AMOTL2, PYGO1, RASSF8, FERMT2, EMX2, PLS3, FJX1, HOXB7, PDGFRL, GPX8, P3H4, TJP1, CHST3, CCN1, TWIST1, TCEAL9, NCKAP1, FOXC2, PPIC, PPFIBP1,
TEAD4, ADRA2C, ZFHX4, VAX2, TBX2, SYDE1, SIX4, DOCK7, ANTXR1, MIR1915HG, BCAR1, DUXAP9, P4HA2, CAVIN1, WWTR1, SIX1, HOXD8, FOXD1, ZNF503, FOXC1, HOXA11, LARP6, CAP2, MAP1B, FKBP14,
PRRG1, BMPR1B, TYRO3, MYO10, NR2F2, TBX3, HOXC6, DLX1, ENOX1, CFL2, KIF7, FKBP10, DLX2, SMAD6, POPDC3, NR2F1, MSX1, GPR161, C1QL4, AADAT, AC027612, PTPN14, HOXB6, HOXC10, LAMB1,
CBARP
